# calcium ion-transporting ATPase complex

Organism: Rattus norvegicus
Source: Gene Ontology annotations
Aspect: cellular component
Evidence codes: IEA electronic annotation; ISO sequence orthology

Protein complex that carries out the reaction: ATP + H2O + Ca2+(out) = ADP + phosphate + Ca2+(in).

Genes annotated directly (2):
- Atp2a2 (ATPase sarcoplasmic/endoplasmic reticulum Ca2+ transporting 2): part of, ISO
- Pln (phospholamban): part of, IEA; ISO

Identifier: GO:0090534
Parent terms: is a cation-transporting ATPase complex
